# cell cycle pathway, mitotic

Organism: Homo sapiens
Source: Rat Genome Database Pathway Ontology annotations
Evidence codes: IEA electronic annotation

The series of events, collectively known as the cell cycle, that underlie the replication of the genome and the segregation of chromosomes into daughter cells. The cycle begins with a diploid cell and produces two identical diploid cells.

Genes annotated directly: IEA from KEGG (124):
ABL1 ANAPC1 ANAPC10 ANAPC11 ANAPC13 ANAPC2 ANAPC4 ANAPC5 ANAPC7 ATM ATR BUB1 BUB1B BUB3 CCNA1 CCNA2 CCNB1 CCNB2 CCNB3 CCND1 CCND2 CCND3 CCNE1 CCNE2 CCNH
CDC14A CDC14B CDC16 CDC20 CDC23 CDC25A CDC25B CDC25C CDC26 CDC27 CDC45 CDC6 CDC7 CDK1 CDK2 CDK4 CDK6 CDK7 CDKN1A CDKN1B CDKN1C CDKN2A CDKN2B CDKN2C CDKN2D
CHEK1 CHEK2 CREBBP CUL1 DBF4 E2F1 E2F2 E2F3 E2F4 E2F5 EP300 ESPL1 FZR1 GADD45A GADD45B GADD45G GSK3B HDAC1 HDAC2 MAD1L1 MAD2L1 MAD2L2 MCM2 MCM3 MCM4
MCM5 MCM6 MCM7 MDM2 MYC ORC1 ORC2 ORC3 ORC4 ORC5 ORC6 PCNA PKMYT1 PLK1 PRKDC PTTG1 PTTG2 RAD21 RB1 RBL1 RBL2 RBX1 SFN SKP1 SKP2
SMAD2 SMAD3 SMAD4 SMC1A SMC1B SMC3 STAG1 STAG2 TFDP1 TFDP2 TGFB1 TGFB2 TGFB3 TP53 TTK WEE1 WEE2 YWHAB YWHAE YWHAG YWHAH YWHAQ YWHAZ ZBTB17

Further genes annotated to more specific terms (1):
- NUDC (nuclear distribution C, dynein complex regulator)

Identifier: PW:0000086
Parent terms: is a cell cycle pathway
Child terms with annotated genes: G1 phase pathway (3); G1/S transition pathway (22); S phase pathway (2); G2/M transition pathway (2); M phase pathway (1); altered cell cycle pathway, mitotic (1)
